Organism: Mus musculus
Source: CellMarker 2.0
Tissue: Mammary epithelium
Condition: Breast Cancer

Marker genes (2):
- Cd44 (CD44 antigen): experiment (PMID 30650356)
- Itga6 (integrin alpha 6): experiment (PMID 30650356)

Cell type: Stem cell, Mammary epithelium, Breast Cancer
Cell Ontology: CL:0000034
Papers: p53 Loss in Breast Cancer Leads to Myc Activation, Increased Cell Plasticity, and Expression of a Mitotic Signature with Prognostic Value. Cell reports 2019 (PMID 30650356)
